positive regulation of lyase activity (GO:0051349)
Homo sapiens, miEAA, GO Annotations indirect mature

microRNAs (108):
- hsa-let-7a-5p
- hsa-let-7b-5p
- hsa-let-7c-5p
- hsa-let-7d-5p
- hsa-let-7e-5p
- hsa-let-7f-5p
- hsa-let-7g-5p
- hsa-let-7i-5p
- hsa-miR-100-5p
- hsa-miR-1193
- hsa-miR-1224-3p
- hsa-miR-124-3p
- hsa-miR-1252-3p
- hsa-miR-125a-3p
- hsa-miR-1270
- hsa-miR-1304-3p
- hsa-miR-1307-3p
- hsa-miR-145-5p
- hsa-miR-1827
- hsa-miR-1908-5p
- hsa-miR-193b-5p
- hsa-miR-199a-3p
- hsa-miR-199b-3p
- hsa-miR-202-3p
- hsa-miR-203b-3p
- hsa-miR-212-5p
- hsa-miR-222-5p
- hsa-miR-2681-5p
- hsa-miR-299-3p
- hsa-miR-30a-3p
- hsa-miR-30d-3p
- hsa-miR-30e-3p
- hsa-miR-3129-5p
- hsa-miR-3165
- hsa-miR-342-5p
- hsa-miR-3612
- hsa-miR-3662
- hsa-miR-3663-5p
- hsa-miR-3665
- hsa-miR-369-3p
- hsa-miR-370-5p
- hsa-miR-374a-5p
- hsa-miR-374b-5p
- hsa-miR-378a-5p
- hsa-miR-3934-5p
- hsa-miR-411-5p
- hsa-miR-4284
- hsa-miR-4458
- hsa-miR-4500
- hsa-miR-4536-5p
- hsa-miR-4635
- hsa-miR-4638-5p
- hsa-miR-4651
- hsa-miR-4664-5p
- hsa-miR-4680-5p
- hsa-miR-4726-3p
- hsa-miR-4736
- hsa-miR-4738-3p
- hsa-miR-4740-3p
- hsa-miR-4757-5p
- hsa-miR-4772-3p
- hsa-miR-500b-3p
- hsa-miR-506-3p
- hsa-miR-519d-5p
- hsa-miR-522-3p
- hsa-miR-545-5p
- hsa-miR-548c-3p
- hsa-miR-559
- hsa-miR-5692b
- hsa-miR-5692c
- hsa-miR-589-5p
- hsa-miR-608
- hsa-miR-6082
- hsa-miR-6131
- hsa-miR-619-5p
- hsa-miR-620
- hsa-miR-624-3p
- hsa-miR-640
- hsa-miR-650
- hsa-miR-6506-5p
- hsa-miR-658
- hsa-miR-663a
- hsa-miR-6737-5p
- hsa-miR-6741-3p
- hsa-miR-6742-5p
- hsa-miR-6744-3p
- hsa-miR-6747-5p
- hsa-miR-6778-3p
- hsa-miR-6787-5p
- hsa-miR-6790-3p
- hsa-miR-6808-5p
- hsa-miR-6812-5p
- hsa-miR-6813-3p
- hsa-miR-6819-5p
- hsa-miR-6821-3p
- hsa-miR-6866-5p
- hsa-miR-6878-3p
- hsa-miR-6890-3p
- hsa-miR-6893-5p
- hsa-miR-7153-3p
- hsa-miR-7158-3p
- hsa-miR-764
- hsa-miR-8056
- hsa-miR-8066
- hsa-miR-935
- hsa-miR-936
- hsa-miR-940
- hsa-miR-98-5p
